# ICD10:Q447

Organism: Homo sapiens
Source: DISEASES (Jensen lab), knowledge channel; confidence from 1 to 5

Genes annotated directly (3):
- JAG1 (jagged canonical Notch ligand 1): confidence 5, MedlinePlus
- ABCA2 (ATP binding cassette subfamily A member 2): confidence 5, MedlinePlus
- NOTCH2 (notch receptor 2): confidence 5, MedlinePlus
